Organism: Homo sapiens
Source: GenCC gene-disease validity submissions

Genes (1):
- GJA8 (gap junction protein alpha 8): supportive (autosomal dominant, Orphanet) PMID:28455998

Disease: sclerocornea
Identifier: MONDO:0019629
